Gene list: PMC3937125-pcbi.1003490.s006.csv--E2F6 E2F6
Species: Homo sapiens
Database: Enrichr library Rummagene transcription factors
Study: PMC3937125
Set type: gene sets mined from supplementary tables of open-access papers
Resource: https://rummagene.com/

Genes (68):
- GATA3 (GATA binding protein 3)
- HMGN3 (high mobility group nucleosomal binding domain 3)
- SETDB1 (SET domain bifurcated histone lysine methyltransferase 1)
- SMARCB1 (SWI/SNF related BAF chromatin remodeling complex subunit B1)
- ZEB1 (zinc finger E-box binding homeobox 1)
- CCNT2 (cyclin T2)
- POU2F2 (POU class 2 homeobox 2)
- SMARCA4 (SWI/SNF related BAF chromatin remodeling complex subunit ATPase 4)
- EP300 (EP300 lysine acetyltransferase)
- CTCF (CCCTC-binding factor)
- EGR1 (early growth response 1)
- TAL1 (TAL bHLH transcription factor 1, erythroid differentiation factor)
- HNF4G (hepatocyte nuclear factor 4 gamma)
- MEF2C (myocyte enhancer factor 2C)
- FOS (Fos proto-oncogene, AP-1 transcription factor subunit)
- ZZZ3 (zinc finger ZZ-type containing 3)
- TBP (TATA-box binding protein)
- MAX (MYC associated transcriptional regulator X)
- IRF1 (interferon regulatory factor 1)
- JUN (Jun proto-oncogene, AP-1 transcription factor subunit)
- NFYA (nuclear transcription factor Y subunit alpha)
- CEBPB (CCAAT enhancer binding protein beta)
- TFAP2A (transcription factor AP-2 alpha)
- FOXA2 (forkhead box A2)
- BCL3 (BCL3 transcription coactivator)
- PRDM1 (PR/SET domain 1)
- CTBP2 (C-terminal binding protein 2)
- E2F4 (E2F transcription factor 4)
- PPARGC1A (PPARG coactivator 1 alpha)
- TCF12 (transcription factor 12)
- TFAP2C (transcription factor AP-2 gamma)
- PBX3 (PBX homeobox 3)
- TCF4 (transcription factor 4)
- SRF (serum response factor)
- USF2 (upstream transcription factor 2, c-fos interacting)
- GABPA (GA binding protein transcription factor subunit alpha)
- ZBTB7A (zinc finger and BTB domain containing 7A)
- ETS1 (ETS proto-oncogene 1, transcription factor)
- JUND (JunD proto-oncogene, AP-1 transcription factor subunit)
- NR2C2 (nuclear receptor subfamily 2 group C member 2)
- FOXA1 (forkhead box A1)
- FOSL1 (FOS like 1, AP-1 transcription factor subunit)
- ESR1 (estrogen receptor 1)
- ESRRA (estrogen related receptor alpha)
- ZBTB33 (zinc finger and BTB domain containing 33)
- YY1 (YY1 transcription factor)
- NFKB1 (nuclear factor kappa B subunit 1)
- MXI1 (MAX interactor 1, dimerization protein)
- E2F1 (E2F transcription factor 1)
- NR3C1 (nuclear receptor subfamily 3 group C member 1)
- GATA2 (GATA binding protein 2)
- SUZ12 (SUZ12 polycomb repressive complex 2 subunit)
- SIN3A (SIN3 transcription regulator family member A)
- RAD21 (RAD21 cohesin complex component)
- MEF2A (myocyte enhancer factor 2A)
- NFYB (nuclear transcription factor Y subunit beta)
- ATF3 (activating transcription factor 3)
- STAT3 (signal transducer and activator of transcription 3)
- BCL11A (BCL11 transcription factor A)
- NRF1 (nuclear respiratory factor 1)
- SIX5 (SIX homeobox 5)
- ELK4 (ETS transcription factor ELK4)
- FOSL2 (FOS like 2, AP-1 transcription factor subunit)
- E2F6 (E2F transcription factor 6)
- SP1 (Sp1 transcription factor)
- IRF4 (interferon regulatory factor 4)
- SP2 (Sp2 transcription factor)
- BCLAF1 (BCL2 associated transcription factor 1)
